embryonic lung development
Homo sapiens, Gene Ontology annotations

The process occurring during the embryonic phase whose specific outcome is the progression of the lung over time, from its formation to the mature structure.

Identifier: GO:1990401
Parent terms: is a embryonic organ development
Aspect: biological process
Evidence codes: IEA electronic annotation; IMP mutant phenotype; ISS sequence or structural similarity

Genes annotated directly (2):
- PDGFA (platelet derived growth factor subunit A): involved in, ISS; IEA
- TBX4 (T-box transcription factor 4): involved in, IMP PMID:31761294
